4-hydroxy-tetrahydrodipicolinate synthase activity
Canis lupus familiaris, Gene Ontology annotations

Catalysis of the reaction: L-aspartate 4-semialdehyde + pyruvate = (2S,4S)-4-hydroxy-2,3,4,5-tetrahydrodipicolinate + H2O + H+.

Identifier: GO:0008840
Synonyms: dihydrodipicolinate synthase activity
Parent terms: is a amine-lyase activity
Aspect: molecular function
Evidence codes: IEA electronic annotation

Genes annotated directly (1):
- HOGA1 (4-hydroxy-2-oxoglutarate aldolase 1): enables, IEA
